GO term: TORC2 signaling
Species: Candida dubliniensis CD36
Database: Gene Ontology annotations
Description: A series of intracellular molecular signals mediated by TORC2; TOR (rapamycin-insensitive companion of TOR) in complex with at least Rictor (regulatory-associated protein of TOR), or orthologs of, and other signaling components.
Identifier: GO:0038203
Synonyms: TORC2 signal transduction
Parent terms: is a TOR signaling
Aspect: biological process
Evidence codes: IEA electronic annotation

Genes annotated directly (2):
- CD36_11630 (uncharacterized protein): acts upstream of or within, IEA
- TSC11 (TORC2 complex subunit): acts upstream of or within, IEA
